# UROS

Organism: Homo sapiens
Source: miEAA, NPInter mature

microRNAs (33):
- hsa-miR-1271-3p
- hsa-miR-1285-3p
- hsa-miR-134-5p
- hsa-miR-138-2-3p
- hsa-miR-182-3p
- hsa-miR-188-3p
- hsa-miR-204-3p
- hsa-miR-211-3p
- hsa-miR-2115-3p
- hsa-miR-216a-3p
- hsa-miR-218-1-3p
- hsa-miR-3167
- hsa-miR-320b
- hsa-miR-320c
- hsa-miR-320d
- hsa-miR-320e
- hsa-miR-346
- hsa-miR-3666
- hsa-miR-3681-3p
- hsa-miR-423-5p
- hsa-miR-4281
- hsa-miR-4296
- hsa-miR-4298
- hsa-miR-4302
- hsa-miR-4429
- hsa-miR-513a-3p
- hsa-miR-513c-5p
- hsa-miR-612
- hsa-miR-617
- hsa-miR-629-3p
- hsa-miR-6866-3p
- hsa-miR-876-5p
- hsa-miR-96-5p
